camp
Homo sapiens, Harmonizome dataset GeneRIF Biological Term Annotations

cathelicidin antimicrobial peptide. This gene encodes a member of an antimicrobial peptide family, characterized by a highly conserved N-terminal signal peptide containing a cathelin domain and a structurally variable cationic antimicrobial peptide, which is produced by extracellular proteolysis from the C-terminus. In addition to its antibacterial, antifungal, and antiviral activities, the encoded protein functions in cell chemotaxis, immune mediator induction, and inflammatory response regulation. [provided by RefSeq, Sep 2014] (NCBI Entrez Gene Database, 820)

Set type: biological term
Association: gene-biological term associations from literature-supported statements describing functions of genes
Measurement: association by literature curation

Genes (355):
ABCA1, ABCC4, ACSL4, ADAMTS1, ADCY10, ADCY2, ADCY3, ADCY5, ADCY6, ADCY8, ADCYAP1R1, ADIPOQ, ADIPOR2, ADM, ADORA2A, ADORA2B, ADRB1, ADRB2, ADRB3, AGT, AKAP1, AKAP12, AKAP5, AKAP9, AKT1,
ANGPT4, APOA1, AQP2, AQP3, AQP5, AQP8, AREG, ARG2, ARRB1, ARRB2, ASS1, ATM, ATP1A1, ATP1A4, ATP5F1B, AVPR2, BCL2L11, BDNF, BECN1, BIRC3, BRAF, CALCA, CALCRL, CAMP, CARM1,
CASR, CATSPER1, CCDC6, CCND1, CCND2, CCNE1, CD44, CDKN1A, CDX2, CFH, CFTR, CGA, CHAMP1, CLIC1, CLTC, CNR2, COL1A1, COL3A1, CPB2, CREB1, CREBBP, CREM, CRH, CRHR1, CRTC2,
CSK, CXCL12, CXCR4, CYP11A1, CYP17A1, CYP19A1, CYP24A1, CYP2C9, DAXX, DEFB103B, DEFB4A, DIAPH1, DISC1, DNMT3A, DRD3, EGFR, EGLN1, EP300, EPB41L2, EPO, ERBB2, ERBB3, ERBB4, ESR1, ESR2,
ESRRA, ETS2, EZR, F2, F2RL1, F3, FASLG, FDX1, FGF2, FMR1, FOXD2, FSHR, GABRA1, GCG, GIP, GIPC1, GJA1, GLP1R, GNAI1, GNAS, GNRH2, GNRHR, GPER1, GPR119, GPR132,
GPR4, GPR68, GRK1, GRK7, GRPR, GSTP1, H3C15, HBA1, HBG1, HBG2, HCN1, HCN3, HCN4, HDAC1, HDAC4, HDAC5, HDAC9, HGF, HIPK3, HRH2, HRH4, HTR4, IBSP, ICAM1, IER3,
IFNG, IL10, IL1A, IL1B, IL36G, IL6, INS, IRF4, IRS1, ITPR2, JUN, KAT2B, KCNA2, KCNE1, KCNJ6, KCNQ1, KIT, KITLG, KNG1, LASP1, LEP, LHCGR, LINC00473, LPA, MAPK1,
MAPK14, MAPK3, MAPK7, MAPT, MC1R, MC2R, MC4R, MCHR1, MDM2, MEF2A, MIR125B1, MMP1, MMP2, MNX1, MRAP, MSN, MTNR1A, MTNR1B, MTOR, MYB, MYCBP2, NCOA2, NEDD4L, NEUROG1, NHERF1,
NME7, NOLC1, NOS2, NOTCH1, NOX4, NR1H3, NR2C2, NR3C1, NR3C2, NR5A1, NRAS, NRG1, NTN1, OPRD1, OPRM1, ORAI1, ORM1, P2RX7, P2RY1, P2RY13, PATZ1, PDE10A, PDE2A, PDE3A, PDE3B,
PDE4A, PDE4B, PDE4D, PDE8A, PDE8B, PEX5L, PIK3CG, PLAU, PLD1, PLD2, PNPLA6, POMC, POPDC1, POU2F1, PPARG, PPARGC1A, PRKACA, PRKACB, PRKACG, PRKAR1A, PRKAR2A, PRKAR2B, PRKCA, PRKCZ, PRKDC,
PRKG1, PRL, PROKR2, PTGDR, PTGDR2, PTGER2, PTGES, PTGFR, PTGIR, PTGS2, PTH, PTH1R, PTK2B, PXN, RAC1, RACK1, RAF1, RAMP1, RAMP2, RANBP2, RAP1A, RAP1B, RAP1GAP, RAPGEF3, RAPGEF4,
RARA, RARRES1, RASD2, RBPJ, RCAN1, RDX, RELA, REN, RETN, RFC2, RGS13, RGS2, RHEB, RLN2, RLN3, RND3, ROCK1, RPS6KA1, RXFP1, RXFP2, RXFP3, S100A7, SCNN1A, SCNN1B, SCNN1G,
SERBP1, SERPINA1, SERPINE1, SET, SFTPA1, SGK1, SIRT1, SLC10A1, SLC12A2, SLC29A1, SLC2A1, SLC2A3, SLC36A1, SLC4A4, SLC5A5, SLC8A3, SLC9A3, SLCO2A1, SMARCA1, SMC3, SMN1, SOCS3, SOX9, SP1, SRC,
STAT3, STIM1, SUCNR1, SULT2B1, SYT1, TAF5L, TBXA2R, TCF3, TERF2IP, TGFB1, TGFBR1, TGM2, TNF, TNP1, TP53, TRPA1, TRPC5, TRPM7, TRPV1, TSHR, UCN, USF1, USF2, VDR, VIPR2,
VSNL1, XBP1, XRCC1, YES1, ZCCHC12
